# PMC6122955-elife-33947-supp2.xlsx-NY8 And NY15 HNF1A binding-HNF1A Binding Status For Genes Differentially Expressed In NY8 And NY15 Cells - Related To Figure 7B HNF1A

Organism: Homo sapiens
Source: Enrichr library Rummagene transcription factors
Set type: gene sets mined from supplementary tables of open-access papers
Resource: https://rummagene.com/

Genes (294):
ABCB6 ABHD17C ADGRF1 ADGRG6 ADRB1 AGR2 AHR AKR1B1 AKR1C1 AKR1C2 AKR1C3 AKR1C4 ALDH1A3 ALOX5 ANKRD22 ANPEP ANXA10 ANXA3 ANXA4 AP1AR ARHGAP24 ARHGAP27 ARHGAP42 ARHGEF10L ARL14
B3GALT5 B3GNT3 B3GNT5 BACH1 BAIAP2L1 BCAS1 BCL10 BCL2L14 BCL2L15 CACNA2D1 CAPN8 CARD11 CCDC198 CCL20 CD24 CD55 CDH17 CDON CEACAM1 CEACAM5 CEACAM6 CEACAM7 CEP126 CHKA CHMP2B
CHMP4C CITED2 CLMP CMKLR2 COL17A1 CPM CRYZ CSF1 CTAGE1 CTAGE15 CTAGE4 CTAGE6 CTAGE8 CTAGE9 CTSD CTSE CTTNBP2NL CXADR CXCL1 CXCL2 CXCL3 CYP24A1 CYP3A5 CYTIP DAPK1
DDR1 DENND2D DGKA DHRS9 DIAPH2 DLG3 DPP4 DSC2 DSG2 DSP DUOX2 DUSP5 EDN1 EEPD1 EHF ELF3 EPB41L1 EPCAM EPHX1 EPS8L3 ERBB3 ESRP1 F11R F2RL1 FABP4
FAM110C FAM135A FAM3C FERMT1 FGD4 FGD6 FGFBP1 FLRT3 FMO5 FOS FRMD4B FRMD5 FUT2 FUT2BP FUT4 FUT8 G6PD GALC GALNT5 GATA2 GCNT3 GDA GJA1 GPR87 GPRC5A
GPX2 GREB1L HAVCR1 HEG1 HKDC1 HMOX1 HNF4A HNF4G HS3ST1 HSD17B2 HSPG2 IFITM10 IFNAR2 IGFBP1 IL20RA IL6 INAVA INSC IRS2 ITGA6 ITGB6 ITPR2 JPH1 KBTBD12 KCNK1
KCNK5 KIAA0040 KIF13B KLF3 KLF5 LAMB3 LAMC2 LCN2 LGALS3 LGALS4 LGMN LIMA1 LIMCH1 LIPH LMO7 LPCAT4 LRATD2 LRRC1 LSR MACIR MAL2 MAMDC2 MANSC1 MBOAT1 MCU
MGP MIA2 MMP28 MRC2 MST1R MTMR11 MUC13 MYH15 MYO5C MYO6 NIPAL1 NMUR2 NR0B2 NR5A2 NXPE2 OAS1 OSBPL6 OSGIN1 OTULINL P2RY2 P3H2 PAQR8 PARD6B PATJ PCSK5
PELI2 PERP PFKFB2 PIK3CG PIWIL4 PKN2 PLA2R1 PLEKHA1 PLEKHA6 PLS1 PPP1R13B PPP1R1C PPP2R2B PRELID2 PROSER2 PRSS1 PRSS2 PRSS3 PRSS3P2 PSG1 PSG3 PSG4 PSG6 PSG7 PSG8
PSG9 PTPRH PYGL RASA1 RASEF RASSF6 RBM47 RBPMS RGS4 RHOF SAMD12 SAMD5 SAT1 SAV1 SDCBP SDR16C5 SEMA4B SERPINA3 SERPINB5 SFR1 SH3D19 SHROOM3 SLC16A5 SLC22A3 SLC35D2
SLC35F3 SLC37A1 SLCO1B1 SLCO1B3 SLCO1B7 SNAI1 SPARC SPATA6L SPECC1 SPINT1 SPINT2 SQOR STC1 STEAP1 STEAP1B STEAP2 STN1 SYDE2 SYNM TACSTD2 TBC1D4 TC2N TESC THBS1 TINAGL1
TM4SF4 TMC7 TMEM144 TMTC2 TNFSF10 TOX3 TRIB3 TRIM31 TRNP1 TSPAN3 TTLL7 UPK1B VNN1 VPS37B VSIG1 WWC1 ZEB2 ZHX2 ZNF438

Study: PMC6122955
